clathrin coat of coated pit
Candida albicans SC5314, Gene Ontology annotations

The coat found on coated pits and the coated vesicles derived from coated pits; comprises clathrin and the AP-2 adaptor complex.

Identifier: GO:0030132
Parent terms: is a clathrin coat; is a plasma membrane protein complex; part of clathrin-coated pit
Child terms with annotated genes: AP-2 adaptor complex (2)
Aspect: cellular component
Evidence codes: IEA electronic annotation

Genes annotated directly (2):
- CHC1 (clathrin heavy chain): part of, IEA
- CLC1 (Clc1p): part of, IEA

Further genes annotated to more specific terms (2):
- APM4 (Apm4p)
- CAALFM_C107590CA (uncharacterized protein)
